# ameboidal-type cell migration (GO:0001667)

Organism: Rattus norvegicus
Source: miEAA, GO Annotations indirect mature

microRNAs (1):
rno-miR-139-5p
